rhombomere 1
Danio rerio, FishEnrichr library Phenotype GeneRIF Predicted zscore

Set type: genes predicted for the term from their co-expression with genes already linked to it

Genes (105):
- actl6a (actin like 6A)
- ajuba (ajuba LIM protein)
- akap12b (A-kinase anchoring protein 12b)
- alcamb (activated leukocyte cell adhesion molecule b)
- apela (apelin receptor early endogenous ligand)
- arf1 (ARF GTPase 1)
- bms1 (BMS1 ribosome biogenesis factor)
- ccnd1 (cyclin D1)
- cdh2 (cadherin 2, type 1, N-cadherin (neuronal))
- cdkn1ca (cyclin dependent kinase inhibitor 1Ca)
- cdx4 (caudal type homeobox 4)
- cemip2 (cell migration inducing hyaluronidase 2)
- cers2b (ceramide synthase 2b)
- chd7 (chromodomain helicase DNA binding protein 7)
- ctcf (CCCTC-binding factor (zinc finger protein))
- cxadr (CXADR cell adhesion molecule)
- cyp26a1 (cytochrome P450 family 26 subfamily A member 1)
- cyp2aa9 (cytochrome P450, family 2, subfamily AA, polypeptide 9)
- dag1 (dystroglycan 1)
- ddx39ab (DExD-box helicase 39Ab)
- dkc1 (dyskerin pseudouridine synthase 1)
- dla (deltaA)
- dld (deltaD)
- dvl2 (dishevelled segment polarity protein 2)
- e2f7 (E2F transcription factor 7)
- elavl1a (ELAV like RNA binding protein 1a)
- epha4a (eph receptor A4a)
- ephb4b (eph receptor B4b)
- esco2 (establishment of sister chromatid cohesion N-acetyltransferase 2)
- etv4 (ETS variant transcription factor 4)
- ewsr1a (EWS RNA binding protein 1a)
- ezh2 (enhancer of zeste 2 polycomb repressive complex 2 subunit)
- fbl (fibrillarin rRNA 2'-O-methyltransferase)
- fgf3 (fibroblast growth factor 3)
- fgfr1a (fibroblast growth factor receptor 1a)
- foxi1 (forkhead box i1)
- frem1b (Fras1 related extracellular matrix 1b)
- fzd7a (frizzled class receptor 7a)
- fzd7b (frizzled class receptor 7b)
- gar1 (GAR1 ribonucleoprotein)
- gli1 (GLI family zinc finger 1)
- gli2a (GLI family zinc finger 2a)
- gli2b (GLI family zinc finger 2b)
- gpc4 (glypican 4)
- greb1 (growth regulating estrogen receptor binding 1)
- gspt1l (G1 to S phase transition 1, like)
- hcfc1a (host cell factor C1a)
- hdac1 (histone deacetylase 1)
- her1 (hairy-related 1)
- her8a (hairy-related 8a)
- hes3 (hes family bHLH transcription factor 3)
- hes6 (hes family bHLH transcription factor 6)
- hoxd4a (homeobox D4a)
- id1 (inhibitor of DNA binding 1, HLH protein)
- igf2bp1 (insulin like growth factor 2 mRNA binding protein 1)
- lama1 (laminin subunit alpha 1)
- lamb1a (laminin subunit beta 1a)
- lfng (LFNG O-fucosylpeptide 3-beta-N-acetylglucosaminyltransferase)
- lig3 (DNA ligase 3)
- meis3 (myeloid ecotropic viral integration site 3)
- meox1 (mesenchyme homeobox 1)
- metap2b (methionyl aminopeptidase 2b)
- myf5 (myogenic factor 5)
- ncaph (non-SMC condensin I complex, subunit H)
- neurog1 (neurogenin 1)
- nog1 (noggin 1)
- nucleolin (nucleolin multifunctional protein)
- olig4 (oligodendrocyte transcription factor 4)
- paics (phosphoribosylaminoimidazole carboxylase, phosphoribosylaminoimidazole succinocarboxamide synthetase)
- panx1a (pannexin 1a)
- pard6gb (par-6 family cell polarity regulator gamma b)
- pcdh18b (protocadherin 18b)
- pes1 (pescadillo ribosomal biogenesis factor 1)
- pnn (pinin, desmosome associated protein)
- prim1 (DNA primase subunit 1)
- prps1a (phosphoribosyl pyrophosphate synthetase 1A)
- ptch2 (patched 2)
- rac1a (Rac family small GTPase 1a)
- rad21a (RAD21 cohesin complex component a)
- rarab (retinoic acid receptor, alpha b)
- rbmx (RNA binding motif protein X-linked)
- ror2 (receptor tyrosine kinase-like orphan receptor 2)
- ruvbl2 (RuvB-like AAA ATPase 2)
- ryk (receptor like tyrosine kinase)
- sae1 (SUMO1 activating enzyme subunit 1)
- sec31a (SEC31 homolog A, COPII coat complex component)
- selenoh (selenoprotein H)
- smarca4a (SWI/SNF related BAF chromatin remodeling complex subunit ATPase 4a)
- smarcc1a (SWI/SNF related BAF chromatin remodeling complex subunit C1a)
- smo (smoothened, frizzled class receptor)
- snai1a (snail family zinc finger 1a)
- snu13b (SNU13 homolog, small nuclear ribonucleoprotein b (U4/U6.U5))
- sox11a (SRY-box transcription factor 11a)
- sox11b (SRY-box transcription factor 11b)
- ssrp1a (structure specific recognition protein 1a)
- sulf1 (sulfatase 1)
- tbx16 (T-box transcription factor 16)
- tfap2a (transcription factor AP-2 alpha)
- ttk (ttk protein kinase)
- vangl2 (VANGL planar cell polarity protein 2)
- wls (Wnt ligand secretion mediator)
- wnt5b (wingless-type MMTV integration site family, member 5b)
- yap1 (Yes1 associated transcriptional regulator)
- ybx1 (Y box binding protein 1)
- znf503 (zinc finger protein 503)
